Organism: Macaca mulatta
Source: Gene Ontology annotations
Aspect: molecular function
Evidence codes: IBA biological aspect of ancestor; IEA electronic annotation

Genes annotated directly (8):
- SH3PXD2A (SH3 and PX domains 2A): enables, IBA
- NCF1 (neutrophil cytosolic factor 1): enables, IBA; IEA
- NCF4 (neutrophil cytosolic factor 4): enables, IEA; IBA
- NCF2 (neutrophil cytosolic factor 2): enables, IBA; IEA
- NOXA1: enables, IEA; IBA
- PDGFB (platelet derived growth factor subunit B): enables, IEA
- NOXO1: enables, IBA; IEA
- SH3PXD2B (SH3 and PX domains 2B): enables, IBA

GO term: superoxide-generating NADPH oxidase activator activity
Binds to and increases the activity of the enzyme superoxide-generating NADPH oxidase.
Identifier: GO:0016176
Parent terms: is a enzyme activator activity
